absent extraembryonic ectoderm
Mus musculus, Mouse Genome Informatics, Mammalian Phenotype annotations of single-gene genotypes

absence of the endoderm layer of the extraembryonic tissue

Identifier: MP:0002583
Synonyms: absence of extraembryonic ectoderm
Parent terms: is a abnormal extraembryonic ectoderm morphology

Genes whose perturbation gives this phenotype (10):
- Atad3a (ATPase family, AAA domain containing 3A): Atad3a<Gt(E118D03)Wrst>/Atad3a<Gt(E118D03)Wrst> PMID:23372768
- Chd1 (chromodomain helicase DNA binding protein 1): Chd1<tm1b(KOMP)Rsan>/Chd1<tm1b(KOMP)Rsan> PMID:25480920
- Elf5 (E74-like factor 5): Elf5<tm1Plp>/Elf5<tm1Plp> PMID:15829518
- Mapk1 (mitogen-activated protein kinase 1): Mapk1<tm1Melo>/Mapk1<tm1Melo> PMID:14502223
- Nanog (Nanog homeobox): Nanog<tm1Yam>/Nanog<tm1Yam> PMID:12787504
- Nbn (nibrin): Nbn<tm1Nus>/Nbn<tm1Nus> PMID:11231126
- Nf2 (neurofibromin 2): Nf2<tm1Tyj>/Nf2<tm1Tyj> PMID:9171370
- Smad2 (SMAD family member 2): Smad2<tm1Cxd>/Smad2<tm1Cxd> PMID:9689088
- Trim33 (tripartite motif-containing 33): Trim33<tm1.2Los>/Trim33<tm1.2Los> PMID:20573697
- Trim59 (tripartite motif-containing 59): Trim59<tm1Ryag>/Trim59<tm1Ryag> PMID:29467473
